Gene list: MP:0005301 abnormal corneal endothelium morphology
Species: Mus musculus
Database: Enrichr library MGI Mammalian Phenotype 2017
Set type: genes associated with a phenotype

Genes (9):
Pax6, Zeb1, Foxe3, Lmx1b, Slc4a11, Foxc1, Cpap, Col8a2, Man2b1
